Organism: Homo sapiens
Source: Harmonizome dataset GO Cellular Component Annotations 2015
Set type: cellular component

Genes (16):
CHRNA1, CHRNA10, CHRNA2, CHRNA3, CHRNA4, CHRNA5, CHRNA6, CHRNA9, CHRNB1, CHRNB2, CHRNB3, CHRNB4, CHRND, CHRNE, CHRNG, STXBP5

Set: acetylcholine-gated channel complex
A homo- or hetero-pentameric protein complex that forms a transmembrane channel through which ions may pass in response to acetylcholine binding. (Gene Ontology, GO_0005892)
Link: http://amigo.geneontology.org/amigo/term/GO:0005892
